Organism: Mus musculus
Source: miEAA, GO Annotations indirect mature

microRNAs (11):
mmu-let-7b-5p mmu-miR-1192 mmu-miR-122-5p mmu-miR-15a-5p mmu-miR-24-3p mmu-miR-26a-5p mmu-miR-27a-3p mmu-miR-324-3p mmu-miR-495-3p mmu-miR-503-5p mmu-miR-690

microRNA set: regulation of lateral mesodermal cell fate specification (GO:0048378)
